long-chain fatty acid metabolic process
Dictyostelium discoideum, Gene Ontology annotations

The chemical reactions and pathways involving a long-chain fatty acid. A long-chain fatty acid has an aliphatic tail containing 13 to 22 carbons.

Identifier: GO:0001676
Synonyms: long-chain fatty acid metabolism
Parent terms: is a fatty acid metabolic process
Child terms with annotated genes: arachidonate metabolic process (11); long-chain fatty acid catabolic process (1); long-chain fatty acid biosynthetic process (4)
Aspect: biological process
Evidence codes: IBA biological aspect of ancestor; IC inferred by curator; ISS sequence or structural similarity

Genes annotated directly (4):
- DDB_G0288001 (hypothetical protein): involved in, IBA
- DDB_G0271340 (acyl-CoA oxidase): acts upstream of or within, ISS
- fcsA (fatty acyl-CoA synthetase): involved in, IBA
- fcsB (fatty acyl-CoA synthetase): involved in, IC (part of long-chain fatty acid-CoA ligase activity) PMID:22647904; IBA

Further genes annotated to more specific terms (16):
dcd2A dcd2B DDB_G0268346 DDB_G0270106 DDB_G0278621 DDB_G0283551 DDB_G0283553 DDB_G0283595 DDB_G0285519 DDB_G0289839 DDB_G0290225 DDB_G0291354 DDB_G0292110 DDB_G0292340 DDB_G0294553 plaA
